Kinase: RPS6KB2 (ribosomal protein S6 kinase B2)
Species: Homo sapiens
Database: KEA3, prePPI library
Content: binding partners predicted by PrePPI

Interacting proteins (689):
AAK1, ABL1, ABTB1, ACP3, ACTA1, ACTG1, ACVR2A, AGO2, AIFM1, AKT1, AKT2, AKT3, ALB, ALG1, AMHR2, ANKMY2, ANXA2, AP2A1, AP3D1, APP, ARAF, ATP1A1, ATP5F1A, AURKA, AURKB,
AURKC, BAG2, BARD1, BARHL2, BCL3, BMPR1A, BMPR1B, BMPR2, BMX, BOLL, BRAF, BRCA1, BRF1, BRSK1, BRSK2, BTK, BTRC, BUB1B, BUD23, CAD, CALR, CAMK1, CAMK1D, CAMK2A, CAMK2D,
CAMK2G, CAMKK1, CAMKK2, CAPN1, CAPRIN1, CAPZA1, CASK, CCDC124, CCNA2, CCNB1, CCND1, CCND2, CCND3, CCNE1, CCNF, CCT2, CCT3, CCT4, CCT5, CCT6A, CCT7, CCT8, CDC34, CDC37, CDC42BPA,
CDC42BPB, CDC42BPG, CDC45, CDC5L, CDK1, CDK10, CDK11A, CDK11B, CDK16, CDK2, CDK20, CDK3, CDK4, CDK5, CDK5R1, CDK7, CDK9, CDKL1, CDKL2, CFL1, CHEK1, CHEK2, CHUK, CILK1, CIRBP,
CIT, CLK2, CLK3, CLNS1A, COASY, COG7, CORO1B, CORO1C, CREBBP, CSK, CSNK1A1, CSNK1A1L, CSNK1D, CSNK1E, CSNK1G2, CSNK2A1, CSNK2A2, CSNK2B, CTIF, CTNNB1, CUL1, DAG1, DAPK1, DAPK2, DAPK3,
DAZ1, DAZL, DCLK1, DCLK2, DCLK3, DDB1, DDX1, DDX17, DDX3X, DDX5, DDX6, DGKZ, DHX9, DMPK, DNAJA1, DNAJA2, DNAJB1, DNAJC7, DRD2, DVL2, DYRK1A, DYRK1B, DYRK2, DYRK3, DYRK4,
EEF1A1, EEF1A2, EEF1D, EEF1G, EEF2, EEF2K, EEFSEC, EGFR, EIF1, EIF2AK1, EIF2AK2, EIF2AK3, EIF2AK4, EIF2B1, EIF2B2, EIF2B4, EIF2B5, EIF2S1, EIF2S2, EIF3A, EIF3B, EIF3C, EIF3D, EIF3F, EIF3G,
EIF3H, EIF3I, EIF3K, EIF4A2, EIF4A3, EIF4B, EIF4E2, EIF4EBP1, EIF4EBP2, EIF4G1, EIF4G2, EIF4G3, EIF4H, EIF5, EIF5A, EIF5AL1, EIF5B, ELAVL1, EP300, EPHA1, EPHB4, EPHB6, ERBB2, ERBB3, ERN1,
ERN2, EWSR1, EXOSC4, F10, F7, FBXO25, FBXW5, FEM1A, FES, FGFR2, FGFR3, FGFR4, FKBP5, FKBP8, FLNA, FUS, FYN, FZR1, G3BP1, GAK, GAPDH, GCN1, GDF5, GIPC1, GNAI2,
GNAQ, GRB2, GRK1, GRK2, GRK4, GRK5, GRK6, GSK3A, GSK3B, GTF2B, GTF2I, HAT1, HBEGF, HDAC1, HDAC2, HDAC3, HGS, HIPK2, HIPK3, HIPK4, HLA-A, HNRNPA1, HNRNPA2B1, HNRNPK, HNRNPM,
HNRNPU, HSP90AA1, HSP90AB1, HSPA14, HSPA4L, HSPA5, HSPA6, HSPA8, HSPA9, HSPB1, HSPD1, HSPH1, IDH3B, IGF1R, IGF2BP1, IKBKB, IKBKE, IKBKG, IL26, ILK, INSR, INSRR, IPO5, IPO7, IQGAP1,
IRAK1, IRS1, ITGA2, ITK, ITSN1, JAK2, JUN, KALRN, KAT2B, KIF2A, KIF5B, KRT1, KRT10, KRT13, KRT14, KRT16, KRT2, KRT5, KRT6A, KRT9, KSR1, LATS1, LATS2, LIMK1, LIMK2,
LIN28A, LRPPRC, LRRC15, LRRK2, LSM14B, LTV1, LYN, LYZ, MADD, MAGED1, MAGED2, MAP2K1, MAP2K2, MAP2K3, MAP2K5, MAP2K6, MAP2K7, MAP3K10, MAP3K11, MAP3K12, MAP3K13, MAP3K14, MAP3K2, MAP3K20, MAP3K3,
MAP3K4, MAP3K5, MAP3K6, MAP3K7, MAP3K8, MAP4K1, MAP4K2, MAP4K3, MAP4K5, MAPK1, MAPK10, MAPK11, MAPK12, MAPK13, MAPK14, MAPK15, MAPK3, MAPK4, MAPK7, MAPK8, MAPK8IP1, MAPK8IP2, MAPK8IP3, MAPK9, MAPKAPK2,
MAPKAPK3, MAPKAPK5, MARK1, MARK2, MARK3, MARK4, MAST1, MAST2, MAST3, MAST4, MASTL, MATK, MCM3, MDM2, MELK, MIB2, MINK1, MKNK1, MKNK2, MOS, MOV10, MRPL28, MRPL49, MRPS22, MSH6,
MTIF3, MTOR, MYLK, MYO1C, NCBP1, NCBP2, NCK1, NCK2, NEDD4L, NEK1, NEK10, NEK11, NEK2, NEK3, NEK4, NEK5, NEK7, NEK8, NEK9, NFKBIA, NIBAN1, NIM1K, NLK, NME3, NONO,
NOTCH1, NPM1, NPY4R, NR1H2, NRBP1, NRBP2, NUAK1, NUAK2, NUCLEOLIN, NUDC, NXF1, OBSCN, OXSR1, PA2G4, PAIP2, PAK1, PAK2, PAK3, PAK4, PAK6, PCBP1, PCMT1, PCNA, PDCD4, PDGFRB,
PDPK1, PDPK2P, PHGDH, PHKG1, PHKG2, PHLDA3, PIAS4, PIK3C2B, PIK3CA, PIM3, PIN1, PIWIL2, PKM, PKMYT1, PKN1, PKN2, PKN3, PLEKHA1, PLK1, PLK3, PLK4, PLS3, PML, PNCK, POLDIP3,
PPARGC1A, PPM1G, PPP1CA, PPP1R16A, PPP2CA, PPP2R1A, PPP2R2A, PPP6R1, PPP6R3, PRDX1, PRKAA1, PRKAA2, PRKAB1, PRKACA, PRKACB, PRKACG, PRKAR1B, PRKAR2A, PRKAR2B, PRKCA, PRKCB, PRKCD, PRKCE, PRKCG, PRKCH,
PRKCI, PRKCQ, PRKCZ, PRKD1, PRKD2, PRKD3, PRKG1, PRKG2, PRKX, PRKY, PRMT1, PRSS3, PSKH1, PSKH2, PSMA7, PSMB6, PSMC1, PSMC2, PSMC3, PSMC4, PSMC5, PSMD1, PSMD13, PSMD14, PSMD2,
PSMD3, PSMD4, PSPC1, PTEN, PTGES3, PTK2B, PTK6, PYM1, RAB1B, RAB24, RAB6A, RAB6C, RAC1, RAF1, RBBP7, RBM3, RHOA, RHOC, RICTOR, RIPK1, RIPK2, RIPK3, ROCK1, ROCK2, RPL13,
RPL14, RPL17, RPL18, RPL19, RPL22L1, RPL23A, RPL24, RPL26, RPL27A, RPL8, RPN1, RPS10, RPS14, RPS17, RPS18, RPS19, RPS2, RPS25, RPS3, RPS3A, RPS4X, RPS5, RPS6, RPS6KA1, RPS6KA2,
RPS6KA4, RPS6KA5, RPS6KB1, RPS6KB2, RPS7, RPS8, RSKR, RTCB, RUVBL1, RUVBL2, RYK, SAMD4A, SCYL1, SCYL2, SERBP1, SFN, SFPQ, SGK1, SGK2, SGK3, SHC1, SHROOM3, SIK1, SIK3, SINHCAF,
SLC25A5, SLC3A2, SMAD3, SMARCA4, SMG5, SND1, SNRK, SNRPB, SNRPE, SNW1, SQSTM1, SRC, SRP9, SRPK1, SSR1, STAT1, STAT3, STK11, STK16, STK17A, STK17B, STK24, STK25, STK26, STK3,
STK32B, STK32C, STK36, STK38, STK38L, STK39, STK4, STK40, STKLD1, STRBP, STUB1, SUGT1, SUMO1, SUMO2, SYK, TAF15, TAOK2, TARBP2, TARS1, TCF7L2, TCP1, TEC, TEK, TESK1, TFAM,
TGFB1, TGFBR1, THBS1, TICRR, TIMM50, TLK2, TNF, TNFSF11, TNIK, TNK2, TOP1, TP53, TP53RK, TRAF2, TRIB1, TRIB2, TRIB3, TRIM28, TRMT6, TSC1, TSC2, TSSK1B, TSSK2, TSSK3, TSSK6,
TTK, TUBA1B, TUBA1C, TUBB, TUBB3, TUBB4B, TUBB6, TUFM, TYK2, UBB, UBC, UBE2I, UCN, UHMK1, ULK1, ULK2, ULK3, ULK4, UPF1, USP5, USP7, USP9X, VARS1, VCP, VEGFB,
VRK3, WNK2, WNK4, WRNIP1, XPO1, XRCC5, YBX1, YTHDF2, YWHAB, YWHAE, YWHAG, YWHAH, YWHAQ, YWHAZ
